Organism: Xenopus laevis
Source: Gene Ontology annotations
Aspect: cellular component
Evidence codes: ISS sequence or structural similarity

Genes annotated directly (1):
- plk1.S (polo like kinase 1 S homeolog): located in, ISS

GO term: spindle midzone
The area in the center of the spindle where the spindle microtubules from opposite poles overlap.
Identifier: GO:0051233
Synonyms: central spindle; spindle equator
Parent terms: is a cellular anatomical structure; part of spindle
